Organism: Xenopus tropicalis
Source: Gene Ontology annotations
Aspect: biological process
Evidence codes: IBA biological aspect of ancestor; IEA electronic annotation

Genes annotated directly (3):
- adh4 (alcohol dehydrogenase 4 (class II), pi polypeptide): involved in, IBA
- adh5 (alcohol dehydrogenase 5 (class III), chi polypeptide): acts upstream of or within, IEA | involved in, IBA
- esd (esterase D): acts upstream of or within, IEA

GO term: formaldehyde catabolic process
The chemical reactions and pathways resulting in the breakdown of formaldehyde (methanal, H2C=O), the simplest aldehyde.
Identifier: GO:0046294
Synonyms: formaldehyde breakdown; formaldehyde catabolism; formaldehyde degradation; methanal catabolic process; methanal catabolism
Parent terms: is a small molecule catabolic process; is a aldehyde catabolic process; is a formaldehyde metabolic process; is a cellular detoxification of aldehyde
